Organism: Homo sapiens
Source: Harmonizome dataset GO Biological Process Annotations 2025
Set type: biological process
Association: gene-biological process associations from curated gene annotations
Measurement: association by literature curation

Genes (21):
- CALHM3 (calcium homeostasis modulator 3)
- CBR4 (carbonyl reductase 4)
- CPSF6 (cleavage and polyadenylation specific factor 6)
- CPSF7 (cleavage and polyadenylation specific factor 7)
- FARSA (phenylalanyl-tRNA synthetase subunit alpha)
- FARSB (phenylalanyl-tRNA synthetase subunit beta)
- GPRIN1 (G protein regulated inducer of neurite outgrowth 1)
- GRIA3 (glutamate ionotropic receptor AMPA type subunit 3)
- GRIN2B (glutamate ionotropic receptor NMDA type subunit 2B)
- HSD17B8 (hydroxysteroid 17-beta dehydrogenase 8)
- KCNC2 (potassium voltage-gated channel subfamily C member 2)
- KRT1 (keratin 1)
- KRT10 (keratin 10)
- MAT2A (methionine adenosyltransferase 2A)
- NUDT21 (nudix hydrolase 21)
- PKD1 (polycystin 1, transient receptor potential channel interacting)
- PRKD2 (protein kinase D2)
- TMEM120A (transmembrane protein 120A)
- TMEM120B (transmembrane protein 120B)
- ZNF746 (zinc finger protein 746)
- ZNF777 (zinc finger protein 777)

Set: protein heterooligomerization
The process of creating protein oligomers, compounds composed of a small number, usually between three and ten, of component monomers that are not all identical. Oligomers may be formed by the polymerization of a number of monomers or the depolymerization of a large protein polymer. (Gene Ontology, GO_0051291)
Link: http://amigo.geneontology.org/amigo/term/GO:0051291
